# negative regulation of protein metabolic process (GO:0051248)

Organism: Homo sapiens
Source: miEAA, GO Annotations indirect mature

microRNAs (320):
hsa-let-7a-3p, hsa-let-7a-5p, hsa-let-7b-3p, hsa-let-7b-5p, hsa-let-7c-5p, hsa-let-7d-5p, hsa-let-7e-5p, hsa-let-7f-1-3p, hsa-let-7f-2-3p, hsa-let-7f-5p, hsa-let-7g-5p, hsa-let-7i-5p, hsa-miR-1-3p, hsa-miR-106a-5p, hsa-miR-106b-5p, hsa-miR-10b-3p, hsa-miR-1185-1-3p, hsa-miR-1185-2-3p, hsa-miR-1226-3p, hsa-miR-1228-3p, hsa-miR-1229-5p, hsa-miR-1233-5p, hsa-miR-1238-5p, hsa-miR-124-3p, hsa-miR-1247-3p,
hsa-miR-1252-3p, hsa-miR-125a-5p, hsa-miR-1277-5p, hsa-miR-1279, hsa-miR-128-3p, hsa-miR-1283, hsa-miR-1284, hsa-miR-1294, hsa-miR-1298-5p, hsa-miR-1302, hsa-miR-1304-3p, hsa-miR-1307-3p, hsa-miR-130a-3p, hsa-miR-130b-3p, hsa-miR-132-3p, hsa-miR-1343-5p, hsa-miR-138-1-3p, hsa-miR-138-5p, hsa-miR-139-5p, hsa-miR-140-5p, hsa-miR-1468-3p, hsa-miR-146a-3p, hsa-miR-146a-5p, hsa-miR-146b-5p, hsa-miR-148a-3p,
hsa-miR-148b-3p, hsa-miR-149-5p, hsa-miR-152-3p, hsa-miR-155-5p, hsa-miR-15a-5p, hsa-miR-15b-5p, hsa-miR-16-5p, hsa-miR-17-3p, hsa-miR-17-5p, hsa-miR-181a-5p, hsa-miR-181b-5p, hsa-miR-181c-5p, hsa-miR-181d-5p, hsa-miR-185-3p, hsa-miR-186-5p, hsa-miR-187-5p, hsa-miR-1908-5p, hsa-miR-1909-3p, hsa-miR-190a-3p, hsa-miR-193b-3p, hsa-miR-194-3p, hsa-miR-197-5p, hsa-miR-1972, hsa-miR-199a-3p, hsa-miR-199a-5p,
hsa-miR-19a-3p, hsa-miR-19a-5p, hsa-miR-19b-1-5p, hsa-miR-19b-2-5p, hsa-miR-19b-3p, hsa-miR-202-3p, hsa-miR-203b-3p, hsa-miR-205-3p, hsa-miR-20a-5p, hsa-miR-20b-5p, hsa-miR-21-5p, hsa-miR-212-3p, hsa-miR-214-3p, hsa-miR-216a-3p, hsa-miR-223-5p, hsa-miR-2276-3p, hsa-miR-2277-3p, hsa-miR-2392, hsa-miR-26b-3p, hsa-miR-26b-5p, hsa-miR-27a-3p, hsa-miR-27b-3p, hsa-miR-296-3p, hsa-miR-299-5p, hsa-miR-29a-5p,
hsa-miR-300, hsa-miR-301a-3p, hsa-miR-301a-5p, hsa-miR-301b-3p, hsa-miR-301b-5p, hsa-miR-30a-5p, hsa-miR-30b-5p, hsa-miR-30c-5p, hsa-miR-30d-5p, hsa-miR-30e-5p, hsa-miR-3117-5p, hsa-miR-3121-3p, hsa-miR-3132, hsa-miR-3133, hsa-miR-3144-5p, hsa-miR-3155a, hsa-miR-3155b, hsa-miR-3191-3p, hsa-miR-3191-5p, hsa-miR-320a-3p, hsa-miR-329-3p, hsa-miR-335-3p, hsa-miR-335-5p, hsa-miR-339-3p, hsa-miR-33a-5p,
hsa-miR-33b-5p, hsa-miR-34a-5p, hsa-miR-3529-5p, hsa-miR-3605-5p, hsa-miR-3613-3p, hsa-miR-3617-5p, hsa-miR-3619-5p, hsa-miR-362-3p, hsa-miR-3662, hsa-miR-3666, hsa-miR-3675-5p, hsa-miR-3680-3p, hsa-miR-3681-3p, hsa-miR-3685, hsa-miR-370-3p, hsa-miR-377-3p, hsa-miR-379-5p, hsa-miR-381-3p, hsa-miR-384, hsa-miR-3913-3p, hsa-miR-3920, hsa-miR-3921, hsa-miR-3927-3p, hsa-miR-3941, hsa-miR-3942-3p,
hsa-miR-410-3p, hsa-miR-4251, hsa-miR-4262, hsa-miR-4283, hsa-miR-4284, hsa-miR-4286, hsa-miR-4295, hsa-miR-4298, hsa-miR-4300, hsa-miR-4301, hsa-miR-4328, hsa-miR-433-3p, hsa-miR-4428, hsa-miR-4442, hsa-miR-4458, hsa-miR-4489, hsa-miR-449b-3p, hsa-miR-4500, hsa-miR-450b-5p, hsa-miR-4530, hsa-miR-4539, hsa-miR-454-3p, hsa-miR-455-3p, hsa-miR-4638-5p, hsa-miR-4641,
hsa-miR-4648, hsa-miR-4652-5p, hsa-miR-4653-5p, hsa-miR-4666a-3p, hsa-miR-4668-3p, hsa-miR-4681, hsa-miR-4688, hsa-miR-4691-3p, hsa-miR-4708-3p, hsa-miR-4709-5p, hsa-miR-4710, hsa-miR-4716-3p, hsa-miR-4717-5p, hsa-miR-4723-5p, hsa-miR-4727-5p, hsa-miR-4731-3p, hsa-miR-4769-3p, hsa-miR-4786-5p, hsa-miR-4789-3p, hsa-miR-4789-5p, hsa-miR-4795-5p, hsa-miR-4801, hsa-miR-4803, hsa-miR-484, hsa-miR-485-5p,
hsa-miR-495-3p, hsa-miR-5001-3p, hsa-miR-5003-5p, hsa-miR-501-5p, hsa-miR-5011-5p, hsa-miR-505-5p, hsa-miR-506-5p, hsa-miR-507, hsa-miR-508-3p, hsa-miR-5094, hsa-miR-511-3p, hsa-miR-518a-5p, hsa-miR-519a-3p, hsa-miR-519b-3p, hsa-miR-519c-3p, hsa-miR-519d-3p, hsa-miR-520d-5p, hsa-miR-520g-3p, hsa-miR-520h, hsa-miR-524-5p, hsa-miR-526b-3p, hsa-miR-527, hsa-miR-539-5p, hsa-miR-548ac, hsa-miR-548aj-5p,
hsa-miR-548aw, hsa-miR-548b-3p, hsa-miR-548bb-3p, hsa-miR-548c-3p, hsa-miR-548d-3p, hsa-miR-548f-5p, hsa-miR-548g-5p, hsa-miR-548h-3p, hsa-miR-548x-5p, hsa-miR-548z, hsa-miR-557, hsa-miR-5571-3p, hsa-miR-5591-5p, hsa-miR-5688, hsa-miR-5698, hsa-miR-5702, hsa-miR-593-3p, hsa-miR-603, hsa-miR-605-5p, hsa-miR-6074, hsa-miR-6083, hsa-miR-6090, hsa-miR-615-3p, hsa-miR-626, hsa-miR-634,
hsa-miR-641, hsa-miR-648, hsa-miR-6499-3p, hsa-miR-6510-5p, hsa-miR-6511b-5p, hsa-miR-664a-3p, hsa-miR-670-3p, hsa-miR-6716-5p, hsa-miR-6722-3p, hsa-miR-6726-5p, hsa-miR-6738-3p, hsa-miR-6741-3p, hsa-miR-6741-5p, hsa-miR-6742-3p, hsa-miR-6743-5p, hsa-miR-6746-5p, hsa-miR-6758-5p, hsa-miR-6765-3p, hsa-miR-6771-5p, hsa-miR-6776-5p, hsa-miR-6778-5p, hsa-miR-6782-5p, hsa-miR-6794-5p, hsa-miR-6798-5p, hsa-miR-6800-5p,
hsa-miR-6810-5p, hsa-miR-6811-5p, hsa-miR-6817-5p, hsa-miR-6818-3p, hsa-miR-6827-5p, hsa-miR-6831-5p, hsa-miR-6832-5p, hsa-miR-6845-3p, hsa-miR-6856-5p, hsa-miR-6867-5p, hsa-miR-6870-5p, hsa-miR-6873-5p, hsa-miR-6876-3p, hsa-miR-6884-5p, hsa-miR-6890-3p, hsa-miR-6893-3p, hsa-miR-6894-5p, hsa-miR-6895-3p, hsa-miR-7-1-3p, hsa-miR-7-2-3p, hsa-miR-7106-5p, hsa-miR-7111-5p, hsa-miR-7154-5p, hsa-miR-744-5p, hsa-miR-759,
hsa-miR-761, hsa-miR-7704, hsa-miR-7851-3p, hsa-miR-7975, hsa-miR-802, hsa-miR-8053, hsa-miR-8060, hsa-miR-8485, hsa-miR-877-3p, hsa-miR-9-3p, hsa-miR-9-5p, hsa-miR-920, hsa-miR-92a-3p, hsa-miR-92b-3p, hsa-miR-93-3p, hsa-miR-93-5p, hsa-miR-937-5p, hsa-miR-939-5p, hsa-miR-98-3p, hsa-miR-98-5p
